Organism: Homo sapiens
Source: MSigDB 2026.2.Hs, GO biological process

Members (14):
ACTN3 CTNNB1 DLL1 IGF2 LMOD3 MEF2C MRTFB MYF5 MYF6 MYOD1 MYOG NACA SHOX2 WNT3A

Set: GOBP_POSITIVE_REGULATION_OF_MUSCLE_ORGAN_DEVELOPMENT
positive regulation of muscle organ development
Exact source: GO:0048636
